Organism: Mus musculus
Source: miEAA, miRTarBase mature

microRNAs (1):
mmu-miR-136-5p

microRNA set: Itga7
